ST6GAL1
Homo sapiens, Enrichr library BioPlex 2017

Set type: proteins that physically interact with the named protein or belong to its complex
Resource: http://bioplex.hms.harvard.edu/

Genes (16):
ZYG11B PRMT9 PIP4K2A HEATR3 TNPO3 WAPL ERGIC2 SAAL1 ARFGEF3 INTS12 ATRIP USP28 HOOK2 INTS3 HLA-C GLMN
